Organism: Sus scrofa
Source: Gene Ontology annotations
Aspect: molecular function
Evidence codes: IBA biological aspect of ancestor; IEA electronic annotation

Genes annotated directly (1):
- DPAGT1: enables, IEA; IBA

GO term: UDP-N-acetylglucosamine-dolichyl-phosphate N-acetylglucosaminephosphotransferase activity
Catalysis of the reaction: UDP-N-acetyl-D-glucosamine + dolichyl phosphate = UMP + N-acetyl-D-glucosaminyl-diphosphodolichol.
Identifier: GO:0003975
Synonyms: UDP-N-acetylglucosamine-dolichyl-phosphate N-acetylglucosamine-1-phosphate transferase activity
Parent terms: is a phosphotransferase activity, for other substituted phosphate groups
